# ZNF804B (zinc finger protein 804B)

Organism: Homo sapiens
Source: ChEA3 tissue library, osteoblast
Content: genes co-expressed with the factor in samples of this tissue

Co-expressed genes (1):
XK
